Organism: Homo sapiens
Source: Enrichr library Rare Diseases AutoRIF Gene Lists
Set type: genes associated with a disease
Resource: https://amp.pharm.mssm.edu/geneshot/

Genes (14):
- BAX (BCL2 associated X, apoptosis regulator)
- BCR (BCR activator of RhoGEF and GTPase)
- DCTD (dCMP deaminase)
- DGUOK (deoxyguanosine kinase)
- ETHE1 (ETHE1 persulfide dioxygenase)
- MPV17 (mitochondrial inner membrane protein MPV17)
- NBAS (NBAS subunit of NRZ tethering complex)
- POLG (DNA polymerase gamma, catalytic subunit)
- POLG2 (DNA polymerase gamma 2, accessory subunit)
- SCO2 (synthesis of cytochrome C oxidase 2)
- SCT (secretin)
- TWNK (twinkle mtDNA helicase)
- TYMP (thymidine phosphorylase)
- UPP1 (uridine phosphorylase 1)

Gene list: Mitochondrial neurogastrointestinal encephalopathy syndrome
